Relations of Homo sapiens KLHL24 in curated interaction databases, through Pathway Commons

KLHL24 interacts with ALKBH4 (BioGRID) [PMID 33961781]; APBA1 (BioGRID) [PMID 33961781]; APRT (BioGRID) [PMID 33961781]; ATP6V1C2 (IntAct/BioGRID) [PMID 32296183]; BACH2 (BioGRID) [PMID 33961781]; BOC (IntAct/BioGRID) [PMID 28514442, 33961781]; C19orf25 (BioGRID) [PMID 33961781]; CHCHD2 (BioGRID) [PMID 33961781]; COPS2 (BioGRID) [PMID 33961781]; COPS5 (IntAct/BioGRID) [PMID 19615732, 21145461]; COPS6 (IntAct/BioGRID) [PMID 19615732, 21145461]; CPLX3 (BioGRID) [PMID 33961781]; CUL3 (IntAct/BioGRID) [PMID 21145461, 28514442, 30190310, 33130828, 33961781, 34591642 and 2 more]; DCUN1D2 (BioGRID) [PMID 33961781]; DDX39A (BioGRID) [PMID 32393512]; DEF6 (BioGRID) [PMID 33961781]; DTD1 (BioGRID) [PMID 33961781]; ELAVL1 (BioGRID) [PMID 19322201]; FAM219A (BioGRID) [PMID 26186194]; FBXL17 (IntAct) [PMID 30190310]; FNDC8 (BioGRID) [PMID 33961781]; GALE (BioGRID) [PMID 33961781]; GPS1 (BioGRID) [PMID 33961781]; GRXCR1 (BioGRID) [PMID 33961781]; GSTZ1 (BioGRID) [PMID 33961781].
KLHL24 interacts with IPP (IntAct) [PMID 30190310]; KBTBD7 (BioGRID) [PMID 33961781]; KEAP1 (IntAct/BioGRID) [PMID 35044719]; KLHL12 (IntAct/BioGRID) [PMID 30190310, 32296183]; KLHL13 (IntAct) [PMID 30190310]; KLHL14 (BioGRID) [PMID 33961781]; KLHL20 (IntAct) [PMID 30190310]; KLHL21 (IntAct) [PMID 30190310]; KLHL26 (IntAct) [PMID 30190310]; KLHL28 (IntAct/BioGRID) [PMID 28514442, 30190310, 33961781]; KLHL9 (IntAct/BioGRID) [PMID 30190310, 33961781]; LRRC73 (BioGRID) [PMID 33961781]; NCK2 (IntAct/BioGRID) [PMID 32296183]; NEU2 (BioGRID) [PMID 33961781]; NFE2L1 (IntAct) [PMID 35044719]; NHERF2 (BioGRID) [PMID 33961781]; NT5C1A (BioGRID) [PMID 33961781]; PCMT1 (IntAct/BioGRID) [PMID 26186194, 28514442, 33961781]; PDIA6 (IntAct/BioGRID) [PMID 26186194, 28514442, 33961781]; PDZK1 (BioGRID) [PMID 28514442, 33961781]; PDZK1P1 (IntAct) [PMID 28514442]; PICK1 (BioGRID) [PMID 18692513]; PPP1R21 (IntAct/BioGRID) [PMID 28514442, 33961781]; RBM3 (BioGRID) [PMID 33961781]; RBP4 (IntAct/BioGRID) [PMID 28514442].
KLHL24 interacts with RBX1 (BioGRID) [PMID 33961781]; RGS3 (IntAct/BioGRID) [PMID 28514442, 33961781]; SP6 (BioGRID) [PMID 33961781]; STAMBP (BioGRID) [PMID 33961781]; TCL1A (BioGRID) [PMID 33961781]; TGIF2LY (IntAct/BioGRID) [PMID 28514442]; TIRAP (BioGRID) [PMID 26186194]; TK1 (BioGRID) [PMID 33961781]; TPPP (BioGRID) [PMID 33961781]; UBE2M (IntAct/BioGRID) [PMID 28514442]; VIRMA (BioGRID) [PMID 29507755]; ZBTB34 (BioGRID) [PMID 33961781]; ZNF414 (BioGRID) [PMID 33961781]; ZNF444 (BioGRID) [PMID 33961781].
KLHL24 is in a complex with CUL3 (IntAct/CORUM) [PMID 14681455, 24959344, 27798626, 29249570, 35066002, 35580799]; RBX1 (IntAct/CORUM) [PMID 14681455, 24959344, 27798626, 29249570, 35066002, 35580799].